Ichthyosis with hypotrichosis autosomal recessive
Homo sapiens, Enrichr library Rare Diseases AutoRIF Gene Lists

Set type: genes associated with a disease
Resource: https://amp.pharm.mssm.edu/geneshot/

Genes (14):
- ITCH (itchy E3 ubiquitin protein ligase)
- DSC1 (desmocollin 1)
- SPINK5 (serine peptidase inhibitor Kazal type 5)
- NISCH (nischarin)
- CLDN1 (claudin 1)
- DSG1 (desmoglein 1)
- CDSN (corneodesmosin)
- MBTPS2 (membrane bound transcription factor peptidase, site 2)
- EGF (epidermal growth factor)
- ABCA12 (ATP binding cassette subfamily A member 12)
- LIPH (lipase H)
- ST14 (ST14 transmembrane serine protease matriptase)
- POMT1 (protein O-mannosyltransferase 1)
- CAPN12 (calpain 12)
